Organism: Sus scrofa
Source: Gene Ontology annotations
Aspect: molecular function
Evidence codes: IEA electronic annotation

Genes annotated directly (1):
- GM2A (ganglioside GM2 activator): enables, IEA

GO term: lipid chaperone activity
Binding to a lipid and delivering it to an acceptor protein, including enzymes, nuclear receptors, and other lipid-binding proteins. The lipid may be presented while bound to the chaperone for enzymatic modification or signaling, or fully transferred to the acceptor protein.
Identifier: GO:7770043
Parent terms: is a lipid carrier activity
